Gene set: intermolecular
Species: Homo sapiens
Database: Harmonizome dataset Phosphosite Textmining Biological Term Annotations
Set type: biological term
Association: protein-biological term associations by occurrence of biological term in abstracts of publications describing phosphosite on protein
Measurement: association by text-mining

Genes (64):
ABI1 ABL1 ADRB2 AKT1 ATM BMP15 BPGM CAD CASP8 CD247 CDC42BPA CDH5 CDK5R1 CREB1 CREBBP CRK CSF1R CSNK2A1 DNM1L EIF4EBP1 ESR1 EZR FDX1 FES GJA1
GSK3B HSPB1 ITGA4 LCK MAP2K1 MAP2K2 MAP3K7 MAP4K1 MAPK1 MAPK14 MAPK3 MBP MSN NF2 NOS3 OCLN PAH PAK1 PAK2 PLCG1 PRKAA2 PRKACA PRKD1 PTK2 PTPN6
PTPRA RDX RELA RIN1 RPS6KA4 SRC STK3 STK4 TAB1 TBXA2R TGFBR2 TP53 WASF2 YWHAZ
